PMC8101445-mbc-32-475-s004.xlsx-HEK Tim9 MUT-GENE NAME EPHA3
Homo sapiens, Enrichr library Rummagene kinases

Study: PMC8101445
Set type: gene sets mined from supplementary tables of open-access papers
Resource: https://rummagene.com/

Genes (96):
MTG1 SLC25A21 SLC25A32 COX7A2 NDUFA11 DAP3 GFM1 STARD7 COX6C SFXN1 COX5B RPUSD4 TIMM23 NOA1 COX7C HINT1 SLC25A19 CISD1 TIMM17A TIMM10B NDUFA10 CPS1 SLC25A5 NDUFV3 NDUFA9
LONP2 UQCRQ SLC25A1 STOM NDUFB8 NDUFS1 MRPL39 COXFA4 DNM1L PUS1 NDUFA13 PRELID3B GPAM QTRT1 MRPS7 COX7A2L NDUFS4 FASN MT-ND5 ENDOG NDUFB7 NDUFB9 MT-ND1 SFXN3 SLC25A22
PTRH2 RPL35A MALSU1 RPS18 TIMM23B CISD2 SLC25A11 MT-CO1 SLC25A3 RPS12 NDUFB2 NDUFS6 TIMM9 TRUB2 NDUFA12 MT-CO2 NDUFA2 TIMM10 RPL10A SFXN2 NDUFV2 NDUFV1 ERAL1 NDUFC1 MT-ND4
IDE NDUFS5 RPS14 DHCR24 NDUFC2-KCTD14 TIMM29 NDUFB1 SLC25A20 SLC25A10 COX7A2P2 ECHDC1 NDUFB4 NDUFB3 NDUFC2 NDUFA7 ALDH1L2 PACSIN2 SLC25A4 FTH1 DECR1 SLC25A15
